Squamous cell carcinoma of penis
Homo sapiens, DisGeNET, all sources

UMLS: C0238348
Class: Neoplastic Process

Score below 0.1, mostly text-mined (40):
- EGFR (epidermal growth factor receptor)
- TP53 (tumor protein p53)
- CDKN2A (cyclin dependent kinase inhibitor 2A)
- CD274 (CD274 molecule)
- PIK3CA (phosphatidylinositol-4,5-bisphosphate 3-kinase catalytic subunit alpha)
- AKT1 (AKT serine/threonine kinase 1)
- MYC (MYC proto-oncogene, bHLH transcription factor)
- PIK3CB (phosphatidylinositol-4,5-bisphosphate 3-kinase catalytic subunit beta)
- PIK3CD (phosphatidylinositol-4,5-bisphosphate 3-kinase catalytic subunit delta)
- PIK3CG (phosphatidylinositol-4,5-bisphosphate 3-kinase catalytic subunit gamma)
- CCND1 (cyclin D1)
- MTOR (mechanistic target of rapamycin kinase)
- PTEN (phosphatase and tensin homolog)
- ANXA1 (annexin A1)
- ATM (ATM serine/threonine kinase)
- BRAF (B-Raf proto-oncogene, serine/threonine kinase)
- BRCA2 (BRCA2 DNA repair associated)
- CSN1S1 (casein alpha s1)
- ERBB2 (erb-b2 receptor tyrosine kinase 2)
- FHIT (fragile histidine triad diadenosine triphosphatase)
- GPS1 (G protein pathway suppressor 1)
- HDGF (heparin binding growth factor)
- HRAS (HRas proto-oncogene, GTPase)
- IGF1R (insulin like growth factor 1 receptor)
- IGFBP2 (insulin like growth factor binding protein 2)
- CD82 (CD82 molecule)
- LAMC2 (laminin subunit gamma 2)
- THBS1 (thrombospondin 1)
- VEGFA (vascular endothelial growth factor A)
- ARID1A (AT-rich interaction domain 1A)
- RASSF1 (Ras association domain family member 1)
- GATM (glycine amidinotransferase)
- FSD1 (fibronectin type III and SPRY domain containing 1)
- FSD1L (fibronectin type III and SPRY domain containing 1 like)
- CD109 (CD109 molecule)
- APOBEC3A (apolipoprotein B mRNA editing enzyme catalytic subunit 3A)
- MIR146A (microRNA 146a)
- MIR204 (microRNA 204)
- MIR218-1 (microRNA 218-1)
- H3P10 (H3 histone pseudogene 10)
